Organism: Homo sapiens
Source: ChEA3 tissue library, ovary
Content: genes co-expressed with the factor in samples of this tissue

Co-expressed genes (300):
NKX2-1, CATSPERZ, LA16C-349E11.1, GABRA5, GNGT2, BARHL2, LY6K, RPL41P2, TRIM58, HSPB2, COCH, COX6A1P2, GS1-184P14.2, OXTR, RP11-34P1.2, SOX1, NEFH, GALC, ELOVL2, CTPS1, ZNF714, RHOBTB3, NLRP10, RAP1GAP2, RPL23AP97,
OTOP2, AP000936.1, NPW, RPL36AP15, UBE2J1, LIMA1, RP11-82H13.2, BUB1, PPME1, MAEA, NEFHP1, SFTA3, AMOTL2, HSPA9P1, PSMA2P3, MICOS10P3, ESX1, CTD-2054N24.1, TCP11, PLEKHG4, FHL2, OR2T8, HMGN2P6, TMEM185B, ANKRD63,
DUXAP6, FABP5P7, PSPC1P2, UBE2G1, ZYX, HMGB3P13, XAGE1B, PM20D2, FDX1P1, CLIC4P3, PSG9, DUXAP4, NETO2, CORO1C, SEMA3D, AC091654.7, CRY1, CDK2, RP11-45P15.2, RP11-215A19.2, SSTR5, CTD-2073O6.1, BEX1, RPRML, RFLNB,
IL18, ACTN1, RASIP1, AD000091.3, HBQ1, RP5-1009N12.1, SNRPFP1, STAG3, RP11-79P5.3, RP11-761N21.2, RP11-561N12.6, C9orf40, MPRIP, RP11-187C18.4, SLC7A6, GKN1, UCHL1, TMA16P1, MYO1C, TUBB4AP1, VN1R82P, STEAP1B, HMSD, ANKRD20A10P, RP11-365O16.1,
HNRNPF, RP11-654E17.2, NCAPG2, SYNCRIP, RP11-345J13.1, RP11-673E1.3, MAFA, CLIC4, HNRNPA1P8, PXN, PSME3, LAYN, GLRXP3, MBIP, HSPE1P3, PPIAP3, MKRN2, RP11-85G20.2, SLC25A3, OR10A6, CCDC177, SEPTIN10, MEIOC, RASGEF1C, RP4-641G12.4,
EZH2, PPIAP9, KRT18P47, CS, RNF145, FAM241B, IL36R, HS3ST3A1, HMGA1, RCC1, FMN2, IGFBPL1, GINS3, HIGD1AP1, CTC-523E23.10, HMGN1P35, CFL2, PRPF8, CHRAC1, CTC-455F18.3, EEF1A1P6, GTPBP4, DBF4, RPP25, SACK1G,
DPH3, SMIM13, ACTR3P2, NACA3P, PA2G4, SMPD4, UHRF1, RBM24, UNG, RPA1, MRPS9, GTF3C4, MED22, KHSRP, PWP1, RAD18, CSH2, SERPINB7, PRR11, CEACAMP5, GOLGA8VP, QRFPR, CDC7, B4GALNT1, NRK,
RANP1, FUBP3, JPH1, SLC17A9, SOWAHC, HSPA13, RP11-726G23.10, HSP90AA1, GEMIN4, NKX3-2, SHPK, SPRTN, LINC00265-2P, FABP5, PIGW, ELOVL4, UTP4, MRGPRF, PAFAH1B1, EPHB1, NUP93, RP11-89K11.1, EXOSC9, PRMT5, ZNF444P1,
CTB-63M22.1, RP11-798K23.5, SLC25A24P1, RP1-273G13.1, DUXAP8, INPP4B, ZNF431, RP11-641D5.1, MEI1, CTA-85E5.6, PRPS1, TTL, BEND3P1, CGAS, FEZ2, PDE1C, ADARB1, MTHFD1, FZD9, SUPT16H, RP11-53I6.1, BCL2L2-PABPN1, MRPL30, DCUN1D5, MAD2L1,
ABCE1, ANKRD13A, MCAM, MGAT2, AJUBA, ARL17A, CTD-3162L10.5, EEF1A1P1, XXBAC-BCX105D18.9, TK1, CCN1, PRDM4, POGLUT3, NCOR1P2, AC254952.1, TMEM177, EIF4A1P5, IQSEC3, RBM17, RPS6P22, TMPO, MYL6P1, AC005042.2, BAG2, TYMS,
SLC52A2, CDKN2A, PRSS21, PPP1CC, SNRPB, RP11-192N10.2, TRAM2, HMGN2P3, MMP23B, RP1-186E20.1, PPT2, ANKRD1, TMEM263, SLC36A4, NDN, DPH1, TSPYL5, PTK2, RP11-529K1.3, FABP5P1, AC108463.2, TEAD1, PKMYT1, GVINP2, AHRR,
NUP54, CRK, RP11-544O24.2, PRC1, XAGE1A, PHB1P3, SMG8, HMGA1P1, KCTD10, RFC2, WNT3, EXT1, TONSL, CKAP4, NIP7, GPR176, PTGES3, OTP, RNASEH1P2, EFNB1, GSTM3P1, RP11-137J7.3, TSR1, NAE1, SEH1L

Transcription factor: PRDM13 (PR/SET domain 13)
